microRNA set: sarcoplasmic reticulum (GO:0016529)
Species: Homo sapiens
Database: miEAA, GO Annotations indirect mature

microRNAs (392):
hsa-let-7a-3p, hsa-let-7a-5p, hsa-let-7b-3p, hsa-let-7b-5p, hsa-let-7c-5p, hsa-let-7d-5p, hsa-let-7e-5p, hsa-let-7f-1-3p, hsa-let-7f-2-3p, hsa-let-7f-5p, hsa-let-7g-5p, hsa-let-7i-5p, hsa-miR-1-3p, hsa-miR-100-5p, hsa-miR-103a-3p, hsa-miR-106a-3p, hsa-miR-1184, hsa-miR-1185-1-3p, hsa-miR-1185-2-3p, hsa-miR-1205, hsa-miR-122-5p, hsa-miR-1226-3p, hsa-miR-124-3p, hsa-miR-1245a, hsa-miR-1249-5p,
hsa-miR-1250-3p, hsa-miR-1252-3p, hsa-miR-1257, hsa-miR-125a-3p, hsa-miR-125a-5p, hsa-miR-127-5p, hsa-miR-1273h-3p, hsa-miR-1276, hsa-miR-1277-5p, hsa-miR-128-3p, hsa-miR-1289, hsa-miR-129-5p, hsa-miR-1299, hsa-miR-1303, hsa-miR-1305, hsa-miR-132-3p, hsa-miR-1321, hsa-miR-137-3p, hsa-miR-138-5p, hsa-miR-142-3p, hsa-miR-143-3p, hsa-miR-143-5p, hsa-miR-146a-5p, hsa-miR-147a, hsa-miR-148b-3p,
hsa-miR-149-3p, hsa-miR-151a-5p, hsa-miR-151b, hsa-miR-155-5p, hsa-miR-15a-5p, hsa-miR-15b-5p, hsa-miR-16-5p, hsa-miR-17-3p, hsa-miR-17-5p, hsa-miR-181a-5p, hsa-miR-181b-5p, hsa-miR-181c-5p, hsa-miR-181d-5p, hsa-miR-182-5p, hsa-miR-1827, hsa-miR-186-3p, hsa-miR-186-5p, hsa-miR-187-3p, hsa-miR-190a-3p, hsa-miR-1910-3p, hsa-miR-1913, hsa-miR-193b-3p, hsa-miR-193b-5p, hsa-miR-195-5p, hsa-miR-197-3p,
hsa-miR-198, hsa-miR-19a-3p, hsa-miR-19b-3p, hsa-miR-202-3p, hsa-miR-204-5p, hsa-miR-20a-5p, hsa-miR-21-5p, hsa-miR-211-3p, hsa-miR-211-5p, hsa-miR-216b-3p, hsa-miR-218-5p, hsa-miR-221-3p, hsa-miR-223-3p, hsa-miR-223-5p, hsa-miR-23b-3p, hsa-miR-24-3p, hsa-miR-2467-3p, hsa-miR-25-3p, hsa-miR-26b-5p, hsa-miR-27a-5p, hsa-miR-27b-3p, hsa-miR-297, hsa-miR-299-5p, hsa-miR-3065-5p, hsa-miR-30a-3p,
hsa-miR-30a-5p, hsa-miR-30b-5p, hsa-miR-30c-5p, hsa-miR-30d-5p, hsa-miR-30e-5p, hsa-miR-31-5p, hsa-miR-3121-3p, hsa-miR-3125, hsa-miR-3133, hsa-miR-3135b, hsa-miR-3149, hsa-miR-3150b-3p, hsa-miR-3157-3p, hsa-miR-3158-5p, hsa-miR-3163, hsa-miR-3166, hsa-miR-3171, hsa-miR-3180-5p, hsa-miR-3185, hsa-miR-3187-3p, hsa-miR-3194-3p, hsa-miR-3198, hsa-miR-32-5p, hsa-miR-320a-3p, hsa-miR-320c,
hsa-miR-324-3p, hsa-miR-324-5p, hsa-miR-329-3p, hsa-miR-330-3p, hsa-miR-331-3p, hsa-miR-335-3p, hsa-miR-335-5p, hsa-miR-33a-3p, hsa-miR-340-5p, hsa-miR-34a-5p, hsa-miR-34b-3p, hsa-miR-34c-5p, hsa-miR-3529-3p, hsa-miR-3606-3p, hsa-miR-3609, hsa-miR-3612, hsa-miR-362-3p, hsa-miR-3622a-5p, hsa-miR-363-3p, hsa-miR-3652, hsa-miR-3665, hsa-miR-3667-3p, hsa-miR-367-3p, hsa-miR-367-5p, hsa-miR-3672,
hsa-miR-369-3p, hsa-miR-374a-5p, hsa-miR-374b-5p, hsa-miR-375-3p, hsa-miR-376a-5p, hsa-miR-377-5p, hsa-miR-379-3p, hsa-miR-380-3p, hsa-miR-3911, hsa-miR-3916, hsa-miR-3925-5p, hsa-miR-3929, hsa-miR-3941, hsa-miR-3974, hsa-miR-3978, hsa-miR-410-3p, hsa-miR-411-3p, hsa-miR-411-5p, hsa-miR-424-5p, hsa-miR-4257, hsa-miR-4261, hsa-miR-4262, hsa-miR-4269, hsa-miR-4270, hsa-miR-4271,
hsa-miR-4276, hsa-miR-4282, hsa-miR-4284, hsa-miR-4294, hsa-miR-4302, hsa-miR-4309, hsa-miR-4311, hsa-miR-4328, hsa-miR-433-3p, hsa-miR-4418, hsa-miR-4430, hsa-miR-4435, hsa-miR-4441, hsa-miR-4450, hsa-miR-4458, hsa-miR-4478, hsa-miR-448, hsa-miR-4493, hsa-miR-4495, hsa-miR-4496, hsa-miR-449a, hsa-miR-449b-3p, hsa-miR-4500, hsa-miR-4510, hsa-miR-451b,
hsa-miR-4528, hsa-miR-4534, hsa-miR-4537, hsa-miR-455-3p, hsa-miR-4635, hsa-miR-4637, hsa-miR-4639-3p, hsa-miR-4655-5p, hsa-miR-4676-5p, hsa-miR-4677-3p, hsa-miR-4679, hsa-miR-4687-3p, hsa-miR-4695-3p, hsa-miR-4701-5p, hsa-miR-4708-5p, hsa-miR-4710, hsa-miR-4716-5p, hsa-miR-4722-3p, hsa-miR-4725-3p, hsa-miR-4728-5p, hsa-miR-4733-3p, hsa-miR-4739, hsa-miR-4751, hsa-miR-4755-3p, hsa-miR-4756-5p,
hsa-miR-4761-5p, hsa-miR-4770, hsa-miR-4771, hsa-miR-4775, hsa-miR-4781-3p, hsa-miR-4781-5p, hsa-miR-4782-5p, hsa-miR-4784, hsa-miR-4786-3p, hsa-miR-4789-3p, hsa-miR-4789-5p, hsa-miR-4793-5p, hsa-miR-4803, hsa-miR-483-5p, hsa-miR-484, hsa-miR-485-5p, hsa-miR-487b-3p, hsa-miR-488-5p, hsa-miR-491-3p, hsa-miR-491-5p, hsa-miR-494-3p, hsa-miR-497-5p, hsa-miR-498-5p, hsa-miR-5003-5p, hsa-miR-500b-3p,
hsa-miR-501-3p, hsa-miR-5011-5p, hsa-miR-502-3p, hsa-miR-503-5p, hsa-miR-504-3p, hsa-miR-505-5p, hsa-miR-509-3-5p, hsa-miR-509-5p, hsa-miR-511-3p, hsa-miR-513a-3p, hsa-miR-513c-3p, hsa-miR-516b-5p, hsa-miR-5193, hsa-miR-520a-5p, hsa-miR-525-5p, hsa-miR-541-5p, hsa-miR-543, hsa-miR-548a-3p, hsa-miR-548ar-3p, hsa-miR-548az-3p, hsa-miR-548c-3p, hsa-miR-548e-3p, hsa-miR-548f-3p, hsa-miR-548s, hsa-miR-5580-3p,
hsa-miR-5582-3p, hsa-miR-561-5p, hsa-miR-567, hsa-miR-568, hsa-miR-5680, hsa-miR-5681a, hsa-miR-5691, hsa-miR-5692b, hsa-miR-5692c, hsa-miR-5693, hsa-miR-5698, hsa-miR-5706, hsa-miR-574-5p, hsa-miR-575, hsa-miR-577, hsa-miR-582-3p, hsa-miR-583, hsa-miR-588, hsa-miR-590-3p, hsa-miR-598-5p, hsa-miR-603, hsa-miR-605-3p, hsa-miR-6077, hsa-miR-6086, hsa-miR-6088,
hsa-miR-6126, hsa-miR-6127, hsa-miR-6128, hsa-miR-6129, hsa-miR-6130, hsa-miR-6133, hsa-miR-6134, hsa-miR-640, hsa-miR-644a, hsa-miR-648, hsa-miR-6499-3p, hsa-miR-650, hsa-miR-651-3p, hsa-miR-6511a-5p, hsa-miR-6513-3p, hsa-miR-6514-5p, hsa-miR-6516-5p, hsa-miR-657, hsa-miR-671-5p, hsa-miR-6715b-5p, hsa-miR-6727-3p, hsa-miR-6730-3p, hsa-miR-6731-5p, hsa-miR-6733-3p, hsa-miR-6734-3p,
hsa-miR-6747-3p, hsa-miR-675-3p, hsa-miR-6752-3p, hsa-miR-6754-5p, hsa-miR-6756-5p, hsa-miR-6760-5p, hsa-miR-6766-5p, hsa-miR-6768-5p, hsa-miR-6773-3p, hsa-miR-6777-5p, hsa-miR-6780b-5p, hsa-miR-6783-5p, hsa-miR-6785-5p, hsa-miR-6791-3p, hsa-miR-6797-5p, hsa-miR-6805-3p, hsa-miR-6825-5p, hsa-miR-6829-3p, hsa-miR-6830-5p, hsa-miR-6832-5p, hsa-miR-6835-3p, hsa-miR-6838-5p, hsa-miR-6845-3p, hsa-miR-6847-5p, hsa-miR-6857-5p,
hsa-miR-6859-5p, hsa-miR-6864-3p, hsa-miR-6864-5p, hsa-miR-6867-5p, hsa-miR-6879-3p, hsa-miR-6883-5p, hsa-miR-6884-3p, hsa-miR-6886-3p, hsa-miR-6889-5p, hsa-miR-7-1-3p, hsa-miR-7-2-3p, hsa-miR-7-5p, hsa-miR-766-5p, hsa-miR-7703, hsa-miR-7855-5p, hsa-miR-7974, hsa-miR-8055, hsa-miR-8057, hsa-miR-8079, hsa-miR-8082, hsa-miR-8083, hsa-miR-8084, hsa-miR-8085, hsa-miR-8088, hsa-miR-8485,
hsa-miR-873-3p, hsa-miR-874-3p, hsa-miR-875-3p, hsa-miR-877-3p, hsa-miR-889-3p, hsa-miR-9-5p, hsa-miR-924, hsa-miR-92a-2-5p, hsa-miR-92a-3p, hsa-miR-92b-3p, hsa-miR-935, hsa-miR-938, hsa-miR-944, hsa-miR-96-5p, hsa-miR-98-3p, hsa-miR-98-5p, hsa-miR-99a-5p
